SIK3
Homo sapiens, miEAA, miRTarBase mature

microRNAs (26):
- hsa-miR-1270
- hsa-miR-1277-5p
- hsa-miR-190a-3p
- hsa-miR-329-3p
- hsa-miR-362-3p
- hsa-miR-369-3p
- hsa-miR-374a-5p
- hsa-miR-374b-5p
- hsa-miR-3941
- hsa-miR-410-3p
- hsa-miR-454-3p
- hsa-miR-4643
- hsa-miR-466
- hsa-miR-4683
- hsa-miR-4789-3p
- hsa-miR-4789-5p
- hsa-miR-500a-5p
- hsa-miR-501-5p
- hsa-miR-5011-5p
- hsa-miR-5692b
- hsa-miR-5692c
- hsa-miR-603
- hsa-miR-6083
- hsa-miR-620
- hsa-miR-656-3p
- hsa-miR-8485
